PD229504
Homo sapiens, Probes & Drugs

Targets (21):
- AMPC: biochemical pActivity 4.6
- BLA(TEM-2): cellular pActivity 5.08
- DNAB: biochemical pActivity 5.54
- FFP: biochemical pActivity 4.8
- HPGD (15-hydroxyprostaglandin dehydrogenase): biochemical pActivity 4.55
- HSF1 (heat shock transcription factor 1): cellular pActivity 5.35
- HTT (huntingtin): biochemical pActivity 5.15
- KMT2A (lysine methyltransferase 2A): biochemical pActivity 4.75
- LMNA (lamin A/C): biochemical pActivity 5.15
- MAPK1 (mitogen-activated protein kinase 1): biochemical pActivity 4.45
- MAPT (microtubule associated protein tau): biochemical pActivity 5.4
- MEN1 (menin 1): biochemical pActivity 4.75
- MITF (melanocyte inducing transcription factor): cellular pActivity 4.85
- NPSR1 (neuropeptide S receptor 1): biochemical pActivity 5.0
- OPRK1 (opioid receptor kappa 1): biochemical pActivity 5.39
- PAX8 (paired box 8): cellular pActivity 5.12
- PKM (pyruvate kinase M1/2): biochemical pActivity 5.15
- RAD51 (RAD51 recombinase): biochemical pActivity 5.86
- RORC (RAR related orphan receptor C): biochemical pActivity 5.38
- TGR: biochemical pActivity 6.15
- TLR9 (toll like receptor 9): cellular pActivity 5.46
